Kinase: RPS6KB1 (ribosomal protein S6 kinase B1)
Organism: Homo sapiens
Source: KEA3, PTMsigDB library
Content: substrates from PTMsigDB

Substrates (29):
- BACH2 (BACH transcriptional regulator 2)
- CAD (carbamoyl-phosphate synthetase 2, aspartate transcarbamylase, and dihydroorotase)
- CCT2 (chaperonin containing TCP1 subunit 2)
- DEPTOR (DEP domain containing MTOR interacting protein)
- EEF2K (eukaryotic elongation factor 2 kinase)
- EIF4B (eukaryotic translation initiation factor 4B)
- ESR1 (estrogen receptor 1)
- FMR1 (fragile X messenger ribonucleoprotein 1)
- GLI1 (GLI family zinc finger 1)
- GSK3B (glycogen synthase kinase 3 beta)
- H2BC3 (H2B clustered histone 3)
- IRS1 (insulin receptor substrate 1)
- LTC4S (leukotriene C4 synthase)
- MAPT (microtubule associated protein tau)
- MRE11 (MRE11 double strand break repair nuclease)
- MTOR (mechanistic target of rapamycin kinase)
- MXD1 (MAX dimerization protein 1)
- NCBP1 (nuclear cap binding protein subunit 1)
- NDRG2 (NDRG family member 2)
- PDCD4 (programmed cell death 4)
- PIP5K1C (phosphatidylinositol-4-phosphate 5-kinase type 1 gamma)
- POLDIP3 (DNA polymerase delta interacting protein 3)
- RICTOR (RPTOR independent companion of MTOR complex 2)
- RPS6 (ribosomal protein S6)
- RPS6KB1 (ribosomal protein S6 kinase B1)
- TARBP2 (TARBP2 subunit of RISC loading complex)
- TP63 (tumor protein p63)
- TRIB2 (tribbles pseudokinase 2)
- URI1 (URI1 prefoldin like chaperone)
